Organism: Canis lupus familiaris
Source: Gene Ontology annotations
Aspect: biological process
Evidence codes: IBA biological aspect of ancestor; IEA electronic annotation

Genes annotated directly (2):
- SLC4A7 (solute carrier family 4 member 7): involved in, IBA; IEA
- KCNQ1 (potassium voltage-gated channel subfamily Q member 1): involved in, IEA

Further genes annotated to more specific terms (7):
- PDZD7 (PDZ domain containing 7)
- PLS1 (plastin 1)
- TPRN (taperin)
- WHRN (whirlin)
- USH1C (USH1 protein network component harmonin)
- CLRN2 (clarin 2)
- MYO3B (myosin IIIB)

GO term: auditory receptor cell development
The process whose specific outcome is the progression of an auditory receptor cell over time, from its formation to the mature structure. Cell development does not include the steps involved in committing a cell to a specific fate.
Identifier: GO:0060117
Synonyms: auditory hair cell development
Parent terms: is a inner ear receptor cell development; part of inner ear auditory receptor cell differentiation
Child terms with annotated genes: auditory receptor cell morphogenesis (7)
